carcinoma, squamous cell; esophageal neoplasms; oesophageal neoplasm; squamous cell carcinoma
Homo sapiens, Harmonizome dataset GAD Gene-Disease Associations

disease cluster belonging to disease group cancer (Genetic Association Database)

Set type: disease
Association: gene-disease associations curated from genetic association studies
Measurement: genetic association by data aggregation from genome-wide association and other genetic association studies

Genes (20):
- EPHX1 (epoxide hydrolase 1)
- ALDH2 (aldehyde dehydrogenase 2 family member)
- ERCC2 (ERCC excision repair 2, TFIIH core complex helicase subunit)
- GSTM1 (glutathione S-transferase mu 1)
- ADH1B (alcohol dehydrogenase 1B (class I), beta polypeptide)
- CDKN1A (cyclin dependent kinase inhibitor 1A)
- PLCE1 (phospholipase C epsilon 1)
- XRCC1 (X-ray repair cross complementing 1)
- GSTP1 (glutathione S-transferase pi 1)
- BRCA2 (BRCA2 DNA repair associated)
- NQO1 (NAD(P)H quinone dehydrogenase 1)
- MIR146A (microRNA 146a)
- TNFRSF6B (TNF receptor superfamily member 6b)
- SOD2 (superoxide dismutase 2)
- SLC52A3 (solute carrier family 52 member 3)
- CYP2E1 (cytochrome P450 family 2 subfamily E member 1)
- MIR196A1 (microRNA 196a-1)
- MTHFR (methylenetetrahydrofolate reductase)
- GSTT1 (glutathione S-transferase theta 1)
- TP53 (tumor protein p53)
